Organism: Rattus norvegicus
Source: Reactome, Enrichment Map gene sets
Note: members projected from human orthologs

Genes (11):
- Cacna1a (calcium voltage-gated channel subunit alpha1 A)
- Cacna1b (calcium voltage-gated channel subunit alpha1 B)
- Cacna1e (calcium voltage-gated channel subunit alpha1 E)
- Cacna2d2 (calcium voltage-gated channel auxiliary subunit alpha2delta 2)
- Cacna2d3 (calcium voltage-gated channel auxiliary subunit alpha2delta 3)
- Cacnb1 (calcium voltage-gated channel auxiliary subunit beta 1)
- Cacnb2 (calcium voltage-gated channel auxiliary subunit beta 2)
- Cacnb3 (calcium voltage-gated channel auxiliary subunit beta 3)
- Cacnb4 (calcium voltage-gated channel auxiliary subunit beta 4)
- Cacng2 (calcium voltage-gated channel auxiliary subunit gamma 2)
- Cacng4 (calcium voltage-gated channel auxiliary subunit gamma 4)

Pathway: Presynaptic depolarization and calcium channel opening
Identifier: R-RNO-112308.1
